microRNA set: removal of superoxide radicals (GO:0019430)
Species: Homo sapiens
Database: miEAA, GO Annotations indirect mature

microRNAs (375):
hsa-let-7a-5p, hsa-let-7b-5p, hsa-let-7c-5p, hsa-let-7d-5p, hsa-let-7e-5p, hsa-let-7f-5p, hsa-let-7g-5p, hsa-let-7i-5p, hsa-miR-1-3p, hsa-miR-100-5p, hsa-miR-106a-5p, hsa-miR-106b-5p, hsa-miR-10a-3p, hsa-miR-10a-5p, hsa-miR-10b-5p, hsa-miR-1179, hsa-miR-122-3p, hsa-miR-122-5p, hsa-miR-1225-3p, hsa-miR-1236-5p, hsa-miR-1252-3p, hsa-miR-1252-5p, hsa-miR-1257, hsa-miR-125b-1-3p, hsa-miR-125b-5p,
hsa-miR-1263, hsa-miR-1265, hsa-miR-1267, hsa-miR-1270, hsa-miR-1277-5p, hsa-miR-1283, hsa-miR-1285-5p, hsa-miR-1287-5p, hsa-miR-129-5p, hsa-miR-1292-3p, hsa-miR-1302, hsa-miR-1303, hsa-miR-1307-3p, hsa-miR-130a-5p, hsa-miR-1343-3p, hsa-miR-142-5p, hsa-miR-143-5p, hsa-miR-144-5p, hsa-miR-145-3p, hsa-miR-146a-3p, hsa-miR-148b-3p, hsa-miR-150-3p, hsa-miR-150-5p, hsa-miR-153-3p, hsa-miR-155-5p,
hsa-miR-17-3p, hsa-miR-17-5p, hsa-miR-181c-3p, hsa-miR-183-3p, hsa-miR-185-5p, hsa-miR-186-3p, hsa-miR-18a-3p, hsa-miR-190a-3p, hsa-miR-1911-3p, hsa-miR-193b-5p, hsa-miR-197-3p, hsa-miR-199a-3p, hsa-miR-199b-3p, hsa-miR-200a-5p, hsa-miR-200b-5p, hsa-miR-200c-3p, hsa-miR-202-3p, hsa-miR-203a-3p, hsa-miR-204-5p, hsa-miR-205-5p, hsa-miR-206, hsa-miR-20a-5p, hsa-miR-20b-5p, hsa-miR-21-5p, hsa-miR-211-5p,
hsa-miR-2116-3p, hsa-miR-212-3p, hsa-miR-222-3p, hsa-miR-222-5p, hsa-miR-223-5p, hsa-miR-2276-3p, hsa-miR-23a-3p, hsa-miR-23b-3p, hsa-miR-23c, hsa-miR-24-3p, hsa-miR-297, hsa-miR-301a-5p, hsa-miR-301b-5p, hsa-miR-3065-5p, hsa-miR-30a-5p, hsa-miR-30c-1-3p, hsa-miR-30c-2-3p, hsa-miR-3120-3p, hsa-miR-3121-3p, hsa-miR-3123, hsa-miR-3125, hsa-miR-3129-5p, hsa-miR-3130-3p, hsa-miR-3135b, hsa-miR-3144-3p,
hsa-miR-3148, hsa-miR-3149, hsa-miR-3159, hsa-miR-3190-3p, hsa-miR-3199, hsa-miR-32-5p, hsa-miR-320a-3p, hsa-miR-329-3p, hsa-miR-331-5p, hsa-miR-335-3p, hsa-miR-335-5p, hsa-miR-339-5p, hsa-miR-340-5p, hsa-miR-342-3p, hsa-miR-3529-3p, hsa-miR-3605-5p, hsa-miR-3611, hsa-miR-3613-3p, hsa-miR-362-3p, hsa-miR-3620-3p, hsa-miR-3622a-5p, hsa-miR-3646, hsa-miR-3652, hsa-miR-3659, hsa-miR-365a-5p,
hsa-miR-365b-5p, hsa-miR-367-5p, hsa-miR-3671, hsa-miR-3681-5p, hsa-miR-3690, hsa-miR-371a-5p, hsa-miR-371b-5p, hsa-miR-372-5p, hsa-miR-373-5p, hsa-miR-375-3p, hsa-miR-376b-5p, hsa-miR-376c-5p, hsa-miR-377-3p, hsa-miR-378a-3p, hsa-miR-3914, hsa-miR-3916, hsa-miR-3924, hsa-miR-3941, hsa-miR-3944-5p, hsa-miR-409-5p, hsa-miR-410-3p, hsa-miR-411-5p, hsa-miR-421, hsa-miR-425-5p, hsa-miR-4254,
hsa-miR-4266, hsa-miR-4269, hsa-miR-4272, hsa-miR-4282, hsa-miR-4284, hsa-miR-4289, hsa-miR-4298, hsa-miR-4302, hsa-miR-4306, hsa-miR-4325, hsa-miR-4423-5p, hsa-miR-4424, hsa-miR-4430, hsa-miR-4433a-3p, hsa-miR-4433b-5p, hsa-miR-4434, hsa-miR-4436b-3p, hsa-miR-4438, hsa-miR-4445-3p, hsa-miR-4446-5p, hsa-miR-4458, hsa-miR-4474-5p, hsa-miR-4476, hsa-miR-4482-3p, hsa-miR-4491,
hsa-miR-4495, hsa-miR-4500, hsa-miR-4501, hsa-miR-450b-3p, hsa-miR-4516, hsa-miR-4517, hsa-miR-4531, hsa-miR-4632-5p, hsa-miR-4638-3p, hsa-miR-4638-5p, hsa-miR-4644, hsa-miR-4646-3p, hsa-miR-4657, hsa-miR-4662a-5p, hsa-miR-4668-5p, hsa-miR-4676-5p, hsa-miR-4678, hsa-miR-4684-3p, hsa-miR-4695-3p, hsa-miR-4698, hsa-miR-4709-5p, hsa-miR-4713-3p, hsa-miR-4714-3p, hsa-miR-4731-5p, hsa-miR-4738-3p,
hsa-miR-4740-3p, hsa-miR-4742-5p, hsa-miR-4752, hsa-miR-4755-5p, hsa-miR-4764-5p, hsa-miR-4765, hsa-miR-4780, hsa-miR-4786-3p, hsa-miR-4789-3p, hsa-miR-4793-3p, hsa-miR-4803, hsa-miR-483-3p, hsa-miR-483-5p, hsa-miR-484, hsa-miR-490-5p, hsa-miR-493-5p, hsa-miR-495-3p, hsa-miR-5006-3p, hsa-miR-500a-3p, hsa-miR-501-3p, hsa-miR-5011-5p, hsa-miR-502-3p, hsa-miR-503-3p, hsa-miR-504-3p, hsa-miR-505-3p,
hsa-miR-506-5p, hsa-miR-5089-5p, hsa-miR-510-5p, hsa-miR-511-3p, hsa-miR-512-3p, hsa-miR-513b-5p, hsa-miR-5189-3p, hsa-miR-518a-5p, hsa-miR-5191, hsa-miR-5192, hsa-miR-519d-3p, hsa-miR-519d-5p, hsa-miR-520d-5p, hsa-miR-524-5p, hsa-miR-526b-3p, hsa-miR-527, hsa-miR-539-5p, hsa-miR-543, hsa-miR-544a, hsa-miR-545-3p, hsa-miR-548aa, hsa-miR-548aj-5p, hsa-miR-548ap-3p, hsa-miR-548as-3p, hsa-miR-548g-5p,
hsa-miR-548p, hsa-miR-548t-3p, hsa-miR-548x-5p, hsa-miR-551b-5p, hsa-miR-552-3p, hsa-miR-5579-5p, hsa-miR-5580-3p, hsa-miR-5583-3p, hsa-miR-5586-3p, hsa-miR-5589-5p, hsa-miR-5590-3p, hsa-miR-5591-3p, hsa-miR-561-5p, hsa-miR-567, hsa-miR-5681b, hsa-miR-5683, hsa-miR-5688, hsa-miR-5689, hsa-miR-5693, hsa-miR-5698, hsa-miR-5703, hsa-miR-575, hsa-miR-577, hsa-miR-582-3p, hsa-miR-583,
hsa-miR-593-3p, hsa-miR-593-5p, hsa-miR-597-5p, hsa-miR-603, hsa-miR-6077, hsa-miR-610, hsa-miR-6124, hsa-miR-614, hsa-miR-615-3p, hsa-miR-616-5p, hsa-miR-619-5p, hsa-miR-620, hsa-miR-623, hsa-miR-633, hsa-miR-638, hsa-miR-644a, hsa-miR-6499-3p, hsa-miR-6501-5p, hsa-miR-6504-3p, hsa-miR-6506-5p, hsa-miR-6508-5p, hsa-miR-6509-5p, hsa-miR-651-3p, hsa-miR-6515-3p, hsa-miR-670-3p,
hsa-miR-671-5p, hsa-miR-6715b-5p, hsa-miR-6717-5p, hsa-miR-6730-5p, hsa-miR-6731-3p, hsa-miR-6731-5p, hsa-miR-6735-5p, hsa-miR-6741-3p, hsa-miR-6747-3p, hsa-miR-6749-3p, hsa-miR-6753-5p, hsa-miR-6757-5p, hsa-miR-6758-3p, hsa-miR-6771-3p, hsa-miR-6778-3p, hsa-miR-6780b-3p, hsa-miR-6783-3p, hsa-miR-6788-5p, hsa-miR-6802-3p, hsa-miR-6804-3p, hsa-miR-6807-5p, hsa-miR-6812-3p, hsa-miR-6814-5p, hsa-miR-6816-3p, hsa-miR-6826-5p,
hsa-miR-6832-3p, hsa-miR-6832-5p, hsa-miR-6833-5p, hsa-miR-6849-5p, hsa-miR-6858-3p, hsa-miR-6859-5p, hsa-miR-6861-3p, hsa-miR-6861-5p, hsa-miR-6865-3p, hsa-miR-6867-5p, hsa-miR-6871-5p, hsa-miR-6873-5p, hsa-miR-6876-5p, hsa-miR-6878-5p, hsa-miR-6879-5p, hsa-miR-6888-5p, hsa-miR-6892-5p, hsa-miR-7-1-3p, hsa-miR-7-2-3p, hsa-miR-7-5p, hsa-miR-7151-3p, hsa-miR-7159-3p, hsa-miR-7159-5p, hsa-miR-7162-3p, hsa-miR-744-3p,
hsa-miR-759, hsa-miR-764, hsa-miR-767-5p, hsa-miR-769-3p, hsa-miR-7843-5p, hsa-miR-7847-3p, hsa-miR-7850-5p, hsa-miR-7977, hsa-miR-8052, hsa-miR-8053, hsa-miR-8067, hsa-miR-8080, hsa-miR-8085, hsa-miR-8485, hsa-miR-875-5p, hsa-miR-885-5p, hsa-miR-891a-3p, hsa-miR-892c-5p, hsa-miR-9-5p, hsa-miR-92a-3p, hsa-miR-92b-3p, hsa-miR-93-5p, hsa-miR-936, hsa-miR-9500, hsa-miR-98-5p
